retina vasculature development in camera-type eye
Gallus gallus, Gene Ontology annotations

The process whose specific outcome is the progression of the vasculature of the retina over time, from its formation to the mature structure.

Identifier: GO:0061298
Synonyms: retinal vasculature development
Parent terms: is a vasculature development; part of retina development in camera-type eye
Child terms with annotated genes: retina vasculature morphogenesis in camera-type eye (4)
Aspect: biological process
Evidence codes: IEA electronic annotation

Genes annotated directly (2):
- BMPR2 (bone morphogenetic protein receptor type 2): involved in, IEA
- PDGFRB (platelet derived growth factor receptor beta): involved in, IEA

Further genes annotated to more specific terms (4):
- COL4A1 (collagen type IV alpha 1 chain)
- CYP1B1 (cytochrome P450 family 1 subfamily B member 1)
- FZD4 (frizzled class receptor 4)
- LRP5 (LDL receptor related protein 5)
